# Hyperlipoproteinemia type 1

Organism: Homo sapiens
Source: Enrichr library Rare Diseases GeneRIF Gene Lists
Set type: genes associated with a disease
Resource: https://www.ncbi.nlm.nih.gov/gene/about-generif

Genes (96):
- ABCA1 (ATP binding cassette subfamily A member 1)
- ABCB1 (ATP binding cassette subfamily B member 1)
- ABCG8 (ATP binding cassette subfamily G member 8)
- ACE (angiotensin I converting enzyme)
- ADD1 (adducin 1)
- ADIPOQ (adiponectin, C1Q and collagen domain containing)
- ADRA1A (adrenoceptor alpha 1A)
- ADRB1 (adrenoceptor beta 1)
- ADRB2 (adrenoceptor beta 2)
- ADRB3 (adrenoceptor beta 3)
- AGT (angiotensinogen)
- AGTR1 (angiotensin II receptor type 1)
- ALOX5AP (arachidonate 5-lipoxygenase activating protein)
- ANGPTL3 (angiopoietin like 3)
- APOA1 (apolipoprotein A1)
- APOA2 (apolipoprotein A2)
- APOA4 (apolipoprotein A4)
- APOA5 (apolipoprotein A5)
- APOB (apolipoprotein B)
- APOC2 (apolipoprotein C2)
- APOC3 (apolipoprotein C3)
- APOE (apolipoprotein E)
- APOL1 (apolipoprotein L1)
- APTX (aprataxin)
- BMP4 (bone morphogenetic protein 4)
- CAPG (capping actin protein, gelsolin like)
- CAV1 (caveolin 1)
- CCL5 (C-C motif chemokine ligand 5)
- CD93 (CD93 molecule)
- CDKN2A (cyclin dependent kinase inhibitor 2A)
- CDKN2B (cyclin dependent kinase inhibitor 2B)
- CETP (cholesteryl ester transfer protein)
- CFH (complement factor H)
- CHI3L1 (chitinase 3 like 1)
- CHIT1 (chitinase 1)
- COQ10A (coenzyme Q10A)
- CRABP2 (cellular retinoic acid binding protein 2)
- CRP (C-reactive protein)
- CXCL3 (C-X-C motif chemokine ligand 3)
- CXCL8 (C-X-C motif chemokine ligand 8)
- CYP11B2 (cytochrome P450 family 11 subfamily B member 2)
- CYP7A1 (cytochrome P450 family 7 subfamily A member 1)
- DNM2 (dynamin 2)
- ESR1 (estrogen receptor 1)
- F2 (coagulation factor II, thrombin)
- F7 (coagulation factor VII)
- FABP2 (fatty acid binding protein 2)
- FGB (fibrinogen beta chain)
- FGF21 (fibroblast growth factor 21)
- GNB3 (G protein subunit beta 3)
- GPIHBP1 (glycosylphosphatidylinositol anchored high density lipoprotein binding protein 1)
- HCHOLA4
- HNRNPUL1 (heterogeneous nuclear ribonucleoprotein U like 1)
- ICOS (inducible T cell costimulator)
- IL10 (interleukin 10)
- IL4R (interleukin 4 receptor)
- ITGB3 (integrin subunit beta 3)
- LCAT (lecithin-cholesterol acyltransferase)
- LDLR (low density lipoprotein receptor)
- LDLRAP1 (low density lipoprotein receptor adaptor protein 1)
- LIPA (lipase A, lysosomal acid type)
- LIPC (lipase C, hepatic type)
- LIPG (lipase G, endothelial type)
- LPA (lipoprotein(a))
- LPL (lipoprotein lipase)
- LRP1 (LDL receptor related protein 1)
- LRP5 (LDL receptor related protein 5)
- MIR200C (microRNA 200c)
- MMP9 (matrix metallopeptidase 9)
- MPO (myeloperoxidase)
- MTHFR (methylenetetrahydrofolate reductase)
- MYLIP (myosin regulatory light chain interacting protein)
- NOS3 (nitric oxide synthase 3)
- NPC1L1 (NPC1 like intracellular cholesterol transporter 1)
- NR3C1 (nuclear receptor subfamily 3 group C member 1)
- OLR1 (oxidized low density lipoprotein receptor 1)
- OR13G1 (olfactory receptor family 13 subfamily G member 1)
- PCSK9 (proprotein convertase subtilisin/kexin type 9)
- PLA2G7 (phospholipase A2 group VII)
- PLIN1 (perilipin 1)
- PON1 (paraoxonase 1)
- PON2 (paraoxonase 2)
- POR (cytochrome p450 oxidoreductase)
- RARRES2 (retinoic acid receptor responder 2)
- SCAP (SREBF chaperone)
- SCARB1 (scavenger receptor class B member 1)
- SERPINE1 (serpin family E member 1)
- SKIC3 (SKI3 subunit of superkiller complex)
- SLCO1B1 (solute carrier organic anion transporter family member 1B1)
- SORL1 (sortilin related receptor 1)
- SREBF1 (sterol regulatory element binding transcription factor 1)
- SREBF2 (sterol regulatory element binding transcription factor 2)
- STAP1 (signal transducing adaptor family member 1)
- THRA (thyroid hormone receptor alpha)
- TIMP1 (TIMP metallopeptidase inhibitor 1)
- TNF (tumor necrosis factor)
